Relations of Homo sapiens SENP1 in MSigDB transcription factor motif sets, through Pathway Commons

SENP1 has its expression controlled by ESRRA; GABPB1; LEF1; MAZ; MECOM; MTF1; NRF1; PAX4; PAX5; RFX1; RXRB; SP1; ZBTB14; ZEB1; ZNF384.